Organism: Homo sapiens
Source: Human Phenotype Ontology gene annotations

Genes with this phenotype in their diseases (16):
- ACBD6 (acyl-CoA binding domain containing 6): neurodevelopmental disorder with progressive movement abnormalities (OMIM:620785, 19/36)
- ARPC4 (actin related protein 2/3 complex subunit 4): developmental delay, language impairment, and ocular abnormalities (OMIM:620141, 1/7)
- CLCN3 (Cl-/H+ antiporter 3): neurodevelopmental disorder with hypotonia and brain abnormalities (OMIM:619512, 1/9)
- CSNK2A1 (casein kinase 2 alpha 1): Okur-Chung neurodevelopmental syndrome (OMIM:617062, 2/5)
- KAT5 (lysine acetyltransferase 5): neurodevelopmental disorder with dysmorphic facies, sleep disturbance, and brain abnormalities (OMIM:619103, 1/3)
- KDM6B (lysine demethylase 6B): neurodevelopmental disorder with coarse facies and mild distal skeletal abnormalities (OMIM:618505, 2/2)
- LRRC7 (leucine rich repeat containing 7): autosomal dominant intellectual developmental disorder 77 (OMIM:621415, 1/1)
- MAU2 (MAU2 sister chromatid cohesion factor): Cornelia de Lange syndrome 7 (OMIM:621570, 1/1)
- NOTCH3 (notch receptor 3): autosomal recessive cerebral arteriopathy with subcortical infarcts and leukoencephalopathy 1 (OMIM:621295, 1/1)
- OFD1 (OFD1 centriole and centriolar satellite protein): Joubert syndrome 10 (OMIM:300804, 1/1)
- PAN2 (poly(A) specific ribonuclease subunit PAN2): developmental delay with variable cardiac and renal congenital anomalies and dysmorphic facies (OMIM:621384, 1/1)
- RNU5B-1 (RNA, U5B small nuclear 1): neurodevelopmental disorder with seizures and joint laxity (OMIM:621302, 1/9)
- SATB2 (SATB homeobox 2): chromosome 2q32-q33 deletion syndrome (OMIM:612313, 1/1)
- SETBP1 (SET binding protein 1): intellectual developmental disorder, autosomal dominant 29 (OMIM:616078, 8/34)
- TAOK1 (TAO kinase 1): developmental delay with or without intellectual impairment or behavioral abnormalities (OMIM:619575, 3/20)
- TLK2 (tousled like kinase 2): intellectual developmental disorder, autosomal dominant 57 (OMIM:618050, 1/2)

Phenotype: Frequent temper tantrums
Temper tantrums that occur more frequently compared to the temper tantrums that are a part of the normal developmental process.
Identifier: HP:0025161
Parent terms: is a Abnormal temper tantrums
